Disease: Idiopathic Generalized Epilepsy
Species: Danio rerio
Database: Alliance of Genome Resources disease annotations
Description: This s a type of epilepsy where seizures originate from both sides of the brain simultaneously, with no identifiable structural abnormality. It is characterized by generalized seizures, including absence, myoclonic, and generalized tonic-clonic seizures. IGE is often considered genetic, with a predisposition to seizures due to genetic factors.
Identifier: DOID:9009315
Synonyms: EIG; genetic generalized epilepsy; primary generalized epilepsy
Parent terms: is a generalized epilepsy
Child terms with annotated genes: generalized epilepsy with febrile seizures plus (15); myoclonic-atonic epilepsy (10); idiopathic generalized epilepsy 20 (2)
Evidence codes: IEA electronic annotation

Associated genes (20):
- rorb (RAR-related orphan receptor B): implicated via orthology, IEA based on RORB (Hsa)
- kcnma1a (potassium calcium-activated channel subfamily M alpha 1a): implicated via orthology, IEA based on KCNMA1 (Hsa)
- cacna1ab (calcium voltage-gated channel subunit alpha1 Ab): implicated via orthology, IEA based on CACNA1A (Hsa)
- napaa (N-ethylmaleimide-sensitive factor attachment protein, alpha a): implicated via orthology, IEA based on Napa (Rno)
- hcn4l (hyperpolarization activated cyclic nucleotide-gated potassium channel 4l): implicated via orthology, IEA based on HCN4 (Hsa)
- slc2a1b (solute carrier family 2 member 1b): implicated via orthology, IEA based on SLC2A1 (Hsa)
- cacna1aa (calcium voltage-gated channel subunit alpha1 Aa): implicated via orthology, IEA based on CACNA1A (Hsa)
- kcnma1b (potassium calcium-activated channel subfamily M alpha 1b): implicated via orthology, IEA based on KCNMA1 (Hsa)
- gabra1 (gamma-aminobutyric acid type A receptor subunit alpha1): implicated via orthology, IEA based on Gabra1 (Mmu)
- slc2a1a (solute carrier family 2 member 1a): implicated via orthology, IEA based on SLC2A1 (Hsa)
- dnm1a (dynamin 1a): implicated via orthology, IEA based on Dnm1 (Mmu)
- slc12a5b (solute carrier family 12 member 5b): implicated via orthology, IEA based on SLC12A5 (Hsa)
- napab (N-ethylmaleimide-sensitive factor attachment protein, alpha b): implicated via orthology, IEA based on Napa (Rno)
- cacnb4b (calcium voltage-gated channel auxiliary subunit beta 4b): implicated via orthology, IEA based on CACNB4 (Hsa)
- usp25 (ubiquitin specific peptidase 25): implicated via orthology, IEA based on USP25 (Hsa)
- casr (calcium sensing receptor): implicated via orthology, IEA based on CASR (Hsa)
- hcn4 (hyperpolarization activated cyclic nucleotide gated potassium channel 4): implicated via orthology, IEA based on HCN4 (Hsa)
- cacnb4a (calcium voltage-gated channel auxiliary subunit beta 4a): implicated via orthology, IEA based on CACNB4 (Hsa)
- slc12a5a (solute carrier family 12 member 5a): implicated via orthology, IEA based on SLC12A5 (Hsa)
- dnm1b (dynamin 1b): implicated via orthology, IEA based on Dnm1 (Mmu)

Further genes annotated to more specific terms (27):
chd2, fmr1, gabrd, gabrg2, robo1, robo2, robo3, scn12aa, scn1ba, scn1bb, scn1laa, scn1lab, scn4aa, scn4ab, scn5lab, scn8aa, scn8ab, si:ch211-225p5.8, slc25a10b, slc32a1, slc6a1a, slc6a1b, stx1b, tbc1d24, vars2,
zfhx3a, zfhx3b
